Organism: Salmonella enterica Typhimurium LT2
Source: iModulonDB, dataset core
Method: independent component analysis of an RNA expression compendium
Expression variance explained: 0.29%

Member genes:
- STM1562: putative periplasmic transport protein [Cell wall/membrane/envelope biogenesis]
- STM1786: hydrogenase-1 small subunit [Energy production and conversion]
- STM1787: hydrogenase-1 large subunit [Energy production and conversion]
- STM1788: putative Ni/Fe-hydrogenase 1 b-type cytochrome subunit [Energy production and conversion]
- STM1789: putative hydrogenase maturation protease [Energy production and conversion]
- STM1790: putative thiol-disulfide isomerase and thioredoxin [Function unknown]
- STM1791: putative hydrogenase-1 protein [Energy production and conversion]
- STM1792: putative cytochrome oxidase, subunit I [Energy production and conversion]
- STM1793: putative cytochrome oxidase, subunit II [Energy production and conversion]
- yjdE (STM4294): putative APC family putrescine/ornithine transport protein [Intracellular trafficking, secretion, and vesicular transport]
- adi (STM4296): arginine decarboxylase [Amino acid transport and metabolism]

iModulon: appY iModulon
Regulator: appY
Category: Uncharacterized
Overlap with the known regulon: precision 100%, recall 73%
